Organism: Homo sapiens
Source: Enrichr library DepMap CRISPR GeneDependency CellLines 2023
Set type: genes whose CRISPR knockout reduces the fitness of a cancer cell line
Resource: https://depmap.org/

Genes (539):
TCERG1 LIAS STXBP3 FPGS MECOM RPL22L1 ATP5IF1 MRPS7 PIGB COX18 H3C4 HIGD2A CIT TADA1 RAB7A MAEA PSPC1 CCDC142 TRUB1 NDUFS1 MBTPS2 UQCC1 CTXN1 RARS2 MRPS18C
COX6B1 NSUN4 DDN SUGP2 CD2BP2 TACC3 CEPT1 MRPS2 CGB7 FASTKD5 LRRC73 SPIC CENPX PDSS2 NDUFA5 DYNLT3 MRPS6 BCDIN3D PTK2 APOC1 MRPL3 FBXL6 RNF168 MRPS25 ATIC
HAX1 LSM14A THRAP3 EHMT2 COMMD8 PCNX3 PDCD6IP RDM1 NDUFAF4 NISCH METTL17 MRPL44 BTAF1 OS9 ARID4B MARCHF9 PIGW NOA1 UQCR11 KCTD10 LRRC46 NDUFB11 RPUSD4 MRPL47 POLG
COA3 MRPL11 PPP1R1A SLC4A7 RELA SIMC1 HOXC9 PPIH CPAMD8 TAF1D UQCC3 FAF2 CCDC137 SCYL1 TMEM127 LUC7L2 ZDHHC20 PABIR1 MRPL28 LOXL3 SLC38A2 RPIA RRAGC TSPYL5 ITPR3
UQCC2 EMC4 SELENOO CLUH MPV17L2 PDF TSFM PEX1 COXFA4 VCF2 KATNB1 WASF2 POLR2M HAPLN2 TAF4 MRPS27 ADRM1 KLF16 KAT7 GDF1 NUTM2A RNF31 MIMS1 QRSL1 MED19
WWTR1 IL36A GRSF1 NDUFB6 NDUFB5 NDUFAF3 WDR73 MRPS18B SRSF4 EFNA3 MUC17 NAF1 PIGH HARS2 SDHAF2 TMEM82 TAF3 LRRC8E H2AC7 ABHD15 LEMD3 TAF6L SNRNP48 TADA2A TXN2
BAZ1B RBFA PYURF KRABD5 TMEM242 C6orf136 ECSIT STAT5A LARS2 KNTC1 MRPL13 RBSN CPLANE2 KHDRBS1 MRPL23 HBS1L FBXL15 ATP5PF RILP SIGLEC11 TROAP MRPL15 FDX1 NFATC2IP SPINT1
MUC20 CCNE1 DLD CEP131 PEX11B PFAS MTFMT MRPL24 DCTN1 EIF5B TUBB4B RHOA SDHAF1 ZNF273 RABIF EGR2 MRPS26 PARS2 EIF4E2 MRPL18 MRPL20 WAC H2AC21 VPS45 VKORC1L1
MRPL9 CCDC87 SREBF1 ATP5PO ZFP36L2 COX5B MT1X MTRFR COX6C HNF1B RANBP3 NMNAT1 CCDC74B E2F1 RNF11 RSPH9 MZT2A RRAD LAGE3 MREG CARS2 HAP1 DARS2 TOMM70 C1QBP
EARS2 TRUB2 MRM2 PLA2G4D SLC25A25 JAZF1 NDUFB4 MALSU1 ADAMTS4 SPTSSA RHPN1 SCO2 HS1BP3 PDSS1 GMNN PSMD10 GFM1 PRPF39 USP30 NXT1 NDUFA1 PEAR1 ARSB CORO6 CXCL2
ZNF587 ZNF593 GATA2 GTSE1 ZNF468 TP73 PRORP CSTF2 PTDSS1 ATP5ME MRPL12 EGR4 SNX21 EEF1AKMT3 PDE12 PTOV1 NME2 UBE2Z UBAP2L MICOS10 DUXA SLC25A41 ANP32E SVBP NAMPT
GATC TRIM9 JUND BCL2L12 ARPP19 H1-10 COX4I1 CDC42SE1 SCNM1 TOX4 UQCR10 CYP27B1 FARS2 UBE2O NDUFA2 COQ8B FAAP20 ARID2 TRIM45 HOXC10 PDCD6 GATAD2A SRRM2 MRPL40 SLC30A9
KMT2C MRPS31 AKTIP PTH2 FERMT2 ATP23 ATP5MG C17orf58 GATB NFKBIE SINHCAF CPOX PCGF6 NIPBL KLF5 ARMC10 POLG2 YTHDF2 PTBP1 PXN DHODH TRNAU1AP NDUFA10 BBLN REXO2
SWI5 MIPEP SMARCA4 DDX28 RPP25L COA7 CATSPER1 MZF1 NDUFS3 SCO1 MRPL1 NCKAP1 MTERF3 TSEN34 HCRT NME6 AURKAIP1 RMND5A MLX PTCD1 AARS2 SHARPIN MRPL19 GART EP300
CIAO2A PPM1J USE1 MAPK1 MT1F OR4N2 PRR7 PIGS MARCHF5 SPAG5 HMBS TCF7 CHKA NDUFA13 TMSB10 ASH1L TIMMDC1 GOLGA6B SLC39A10 TMEM70 MRPS9 IPPK PAX8 WARS2 COMMD6
OR1E2 OGFR MCRIP2 CNOT2 TUFM P3H1 SPNS1 PPP4R3A UQCRQ CYB561D1 LGALS7B BRD2 ZIC2 SLC2A1 RBM10 COX11 ERAL1 MINDY2 SDHA PAGR1 POFUT4 UQCC4 AP1G2 CFAP276 AHCYL1
DMAC1 PLEKHM1 HECTD1 SNAP29 CYC1 BMP8B NDUFC1 MRPL17 SLC25A51 ZC3H13 COX15 ATP5MC1 NDUFA6 SLC7A1 SUZ12 EMC8 SLC25A5 PRRC2C COASY MRPL16 DHH SLC25A26 POGZ STX4 STAMBP
ZNF638 SSH2 SOWAHC MRPL48 NAPRT MRPL50 PRCC UBE2S COQ7 POLQ ANXA8L1 GTF2I ZNF217 RDH5 WRN MDH2 NDUFV1 IBA57 KIFBP TWF1 NDUFA9 NDUFA7 SFN C2orf68 HMGN1
TTC19 PLCE1 NDUFV2 IGFBPL1 COA5 PAXIP1 PTAR1 DLX6 MRPL14 DXO NDUFB8 RHOF TIPRL NPEPPS IGFBP6 PTMS NDUFB2 CRK RCC1L ZFC3H1 COQ2 COA6 RSAD1 TRNP1 UMPS
MTIF2 MRPS28 SDHB MRPL46 P3H4 SNX18 FIS1 NFE2L3 NDUFAF7 COX10 RUNX2 MEMO1 MTO1 SACK1E BCS1L SMARCD2 ZNF253 STUB1 MEX3A RSRC2 PDCD5 RTN4IP1 PPP1R3E NDUFA8 SIX1
YPEL1 ARTN IMMT MRPL58 RRAGA NRAS MYBL2 ACAD9 MTX3 PET117 ITPK1 MTERF2 ACSL3 ZNF511 ZNF98 TMEM41B RNF26 DLST CAD ZZEF1 PROCA1 TSC2 NDUFS2 CLDN19 NAA30
ACACA MRPS30 TWNK KRTAP4-3 TRAF2 ELMO2 ARF1 RPUSD3 HSD17B10 LENG1 MRPL2 CS AMY2A EXOC8

Gene list: HEC-59
